Infective vaginitis
Homo sapiens, DisGeNET, all sources

UMLS: C0404521
Class: Disease or Syndrome

Score below 0.1, mostly text-mined (18):
- CCR5 (C-C motif chemokine receptor 5)
- DEFB4A (defensin beta 4A)
- ELK3 (ETS transcription factor ELK3)
- ELK4 (ETS transcription factor ELK4)
- CXCL1 (C-X-C motif chemokine ligand 1)
- IFNA1 (interferon alpha 1)
- IFNA2 (interferon alpha 2)
- IFNA13 (interferon alpha 13)
- CXCR2 (C-X-C motif chemokine receptor 2)
- ITIH4 (inter-alpha-trypsin inhibitor heavy chain 4)
- MBL2 (mannose binding lectin 2)
- PSAP (prosaposin)
- PTPRH (protein tyrosine phosphatase receptor type H)
- ATG5 (autophagy related 5)
- LRRCC1 (leucine rich repeat and coiled-coil centrosomal protein 1)
- SCLT1 (sodium channel and clathrin linker 1)
- PLB1 (phospholipase B1)
- DEFB4B (defensin beta 4B)
